Gene set: PMC6068015 F1
Species: Homo sapiens
Database: Enrichr library PFOCR Pathways 2023
Study: PMC6068015
Set type: genes read from a pathway figure of a published paper
Resource: https://pfocr.wikipathways.org/

Genes (13):
CD58, CD47, CD86, CTLA4, LAG3, CD28, HLA-G, CD80, SIRPA, H2-M3, CD2, FAS, CCR4
